# Progressive familial intrahepatic cholestasis type 2 ORPHA:79304

Organism: Homo sapiens
Source: Enrichr library Orphanet Augmented 2021
Set type: genes associated with a disease
Resource: http://www.orphadata.org/

Genes (101):
- AADAC (arylacetamide deacetylase)
- ABCB11 (ATP binding cassette subfamily B member 11)
- ABCG8 (ATP binding cassette subfamily G member 8)
- ACNATP (acyl-CoA:amino acid N-acyltransferase, pseudogene)
- ACOT12 (acyl-CoA thioesterase 12)
- ACSM5P1 (acyl-CoA synthetase medium chain family member 5 pseudogene 1)
- ADH1A (alcohol dehydrogenase 1A (class I), alpha polypeptide)
- ADH1C (alcohol dehydrogenase 1C (class I), gamma polypeptide)
- ADH6 (alcohol dehydrogenase 6 (class V))
- AFM (afamin)
- AGXT2 (alanine--glyoxylate aminotransferase 2)
- AKR1C4 (aldo-keto reductase family 1 member C4)
- ALB (albumin)
- ALDOB (aldolase, fructose-bisphosphate B)
- APCS (amyloid P component, serum)
- APOA5 (apolipoprotein A5)
- APOC3 (apolipoprotein C3)
- C3P1 (complement 3 precursor pseudogene)
- C6 (complement C6)
- C8A (complement C8 alpha chain)
- C8B (complement C8 beta chain)
- C9 (complement C9)
- CCND2P1 (cyclin D2 pseudogene 1)
- CFHR2 (complement factor H related 2)
- CFHR4 (complement factor H related 4)
- CFHR5 (complement factor H related 5)
- CP (ceruloplasmin)
- CRP (C-reactive protein)
- CYP2A13 (cytochrome P450 family 2 subfamily A member 13)
- CYP2A6 (cytochrome P450 family 2 subfamily A member 6)
- CYP2A7 (cytochrome P450 family 2 subfamily A member 7)
- CYP2B6 (cytochrome P450 family 2 subfamily B member 6)
- CYP2B7P (cytochrome P450 family 2 subfamily B member 7, pseudogene)
- CYP2C18 (cytochrome P450 family 2 subfamily C member 18)
- CYP2C19 (cytochrome P450 family 2 subfamily C member 19)
- CYP2C8 (cytochrome P450 family 2 subfamily C member 8)
- CYP2C9 (cytochrome P450 family 2 subfamily C member 9)
- CYP3A4 (cytochrome P450 family 3 subfamily A member 4)
- CYP4A11 (cytochrome P450 family 4 subfamily A member 11)
- CYP7A1 (cytochrome P450 family 7 subfamily A member 1)
- DEFB1 (defensin beta 1)
- DPYS (dihydropyrimidinase)
- F11 (coagulation factor XI)
- F13B (coagulation factor XIII B chain)
- F9 (coagulation factor IX)
- FCN2 (ficolin 2)
- FETUB (fetuin B)
- FGA (fibrinogen alpha chain)
- FMO3 (flavin containing dimethylaniline monoxygenase 3)
- GBP7 (guanylate binding protein 7)
- GC (GC vitamin D binding protein)
- GDF2 (growth differentiation factor 2)
- GSTA1 (glutathione S-transferase alpha 1)
- GSTA2 (glutathione S-transferase alpha 2)
- GYS2 (glycogen synthase 2)
- HABP2 (hyaluronan binding protein 2)
- HAO1 (hydroxyacid oxidase 1)
- HAO2 (hydroxyacid oxidase 2)
- HMGCS2 (3-hydroxy-3-methylglutaryl-CoA synthase 2)
- HPX (hemopexin)
- ITIH1 (inter-alpha-trypsin inhibitor heavy chain 1)
- KNG1 (kininogen 1)
- LBP (lipopolysaccharide binding protein)
- LPA (lipoprotein(a))
- MAT1A (methionine adenosyltransferase 1A)
- MBL2 (mannose binding lectin 2)
- MOGAT2 (monoacylglycerol O-acyltransferase 2)
- MTND4P20 (MT-ND4 pseudogene 20)
- NAT2 (N-acetyltransferase 2)
- NR1H4 (nuclear receptor subfamily 1 group H member 4)
- OIT3 (oncoprotein induced transcript 3)
- OR10J6P (olfactory receptor family 10 subfamily J member 6 pseudogene)
- OTC (ornithine transcarbamylase)
- PON1 (paraoxonase 1)
- RTP3 (receptor transporter protein 3)
- SAA4 (serum amyloid A4, constitutive)
- SERPINA11 (serpin family A member 11)
- SERPINA4 (serpin family A member 4)
- SERPINA7 (serpin family A member 7)
- SERPINC1 (serpin family C member 1)
- SLC17A1 (solute carrier family 17 member 1)
- SLC17A2 (solute carrier family 17 member 2)
- SLC22A10 (solute carrier family 22 member 10 (gene/pseudogene))
- SLC22A7 (solute carrier family 22 member 7)
- SLC25A47 (solute carrier family 25 member 47)
- SLC28A1 (solute carrier family 28 member 1)
- SLC2A2 (solute carrier family 2 member 2)
- SLCO1B1 (solute carrier organic anion transporter family member 1B1)
- SMUG1P1 (single-strand-selective monofunctional uracil-DNA glycosylase 1 pseudogene 1)
- SRD5A2 (steroid 5 alpha-reductase 2)
- TAT (tyrosine aminotransferase)
- UGT1A2P (UDP glucuronosyltransferase family 1 member A2, pseudogene)
- UGT1A3 (UDP glucuronosyltransferase family 1 member A3)
- UGT1A4 (UDP glucuronosyltransferase family 1 member A4)
- UGT1A6 (UDP glucuronosyltransferase family 1 member A6)
- UGT1A9 (UDP glucuronosyltransferase family 1 member A9)
- UGT2B10 (UDP glucuronosyltransferase family 2 member B10)
- UGT2B27P (UDP glucuronosyltransferase family 2 member B27, pseudogene)
- UGT2B4 (UDP glucuronosyltransferase family 2 member B4)
- UGT2B7 (UDP glucuronosyltransferase family 2 member B7)
- UROC1 (urocanate hydratase 1)
